Organism: Homo sapiens
Source: Harmonizome dataset GeneRIF Biological Term Annotations
Set type: biological term
Association: gene-biological term associations from literature-supported statements describing functions of genes
Measurement: association by literature curation

Genes (69):
- HIF1A (hypoxia inducible factor 1 subunit alpha)
- MAPK8 (mitogen-activated protein kinase 8)
- EIF2S1 (eukaryotic translation initiation factor 2 subunit alpha)
- BCL2L1 (BCL2 like 1)
- RRM1 (ribonucleotide reductase catalytic subunit M1)
- UGT1A9 (UDP glucuronosyltransferase family 1 member A9)
- S100A4 (S100 calcium binding protein A4)
- PARP1 (poly(ADP-ribose) polymerase 1)
- KIT (KIT proto-oncogene, receptor tyrosine kinase)
- ELK1 (ETS transcription factor ELK1)
- NFE2L2 (NFE2 like bZIP transcription factor 2)
- OPA1 (OPA1 mitochondrial dynamin like GTPase)
- UGT1A1 (UDP glucuronosyltransferase family 1 member A1)
- ABCC10 (ATP binding cassette subfamily C member 10)
- CYCS (cytochrome c, somatic)
- RET (ret proto-oncogene)
- MIR193B (microRNA 193b)
- NFKB1 (nuclear factor kappa B subunit 1)
- GSK3B (glycogen synthase kinase 3 beta)
- PTGS2 (prostaglandin-endoperoxide synthase 2)
- MAPK14 (mitogen-activated protein kinase 14)
- STAT3 (signal transducer and activator of transcription 3)
- PDGFRB (platelet derived growth factor receptor beta)
- PDGFB (platelet derived growth factor subunit B)
- MAP3K20 (mitogen-activated protein kinase kinase kinase 20)
- RB1 (RB transcriptional corepressor 1)
- BAK1 (BCL2 antagonist/killer 1)
- CCNC (cyclin C)
- HDAC9 (histone deacetylase 9)
- ERBB2 (erb-b2 receptor tyrosine kinase 2)
- CA9 (carbonic anhydrase 9)
- VEGFA (vascular endothelial growth factor A)
- EGFR (epidermal growth factor receptor)
- THBS1 (thrombospondin 1)
- CCND1 (cyclin D1)
- EIF2AK3 (eukaryotic translation initiation factor 2 alpha kinase 3)
- AKT1 (AKT serine/threonine kinase 1)
- RAF1 (Raf-1 proto-oncogene, serine/threonine kinase)
- CDK8 (cyclin dependent kinase 8)
- KRAS (KRas proto-oncogene, GTPase)
- BBC3 (BCL2 binding component 3)
- MCL1 (MCL1 apoptosis regulator, BCL2 family member)
- HRAS (HRas proto-oncogene, GTPase)
- TGFBR1 (transforming growth factor beta receptor 1)
- CD44 (CD44 molecule (IN blood group))
- SLC22A1 (solute carrier family 22 member 1)
- PDGFRA (platelet derived growth factor receptor alpha)
- FLT3 (fms related receptor tyrosine kinase 3)
- CYP3A7 (cytochrome P450 family 3 subfamily A member 7)
- GADD45B (growth arrest and DNA damage inducible beta)
- MTOR (mechanistic target of rapamycin kinase)
- CASP7 (caspase 7)
- BRAF (B-Raf proto-oncogene, serine/threonine kinase)
- AFP (alpha fetoprotein)
- MAPK1 (mitogen-activated protein kinase 1)
- TP53 (tumor protein p53)
- FOS (Fos proto-oncogene, AP-1 transcription factor subunit)
- ABCC2 (ATP binding cassette subfamily C member 2)
- CASP3 (caspase 3)
- ABCG2 (ATP binding cassette subfamily G member 2 (JR blood group))
- BCL2L11 (BCL2 like 11)
- MAPK3 (mitogen-activated protein kinase 3)
- ABCB1 (ATP binding cassette subfamily B member 1)
- EPAS1 (endothelial PAS domain protein 1)
- CDKN1A (cyclin dependent kinase inhibitor 1A)
- PRKAA1 (protein kinase AMP-activated catalytic subunit alpha 1)
- CXCR4 (C-X-C motif chemokine receptor 4)
- FAS (Fas cell surface death receptor)
- EZH2 (enhancer of zeste 2 polycomb repressive complex 2 subunit)

Set: sorafenib
